Organism: Homo sapiens
Source: Rat Genome Database disease ontology annotations
Evidence codes: EXP inferred from experiment; IAGP association of genotype and phenotype; ISS sequence or structural similarity

Genes annotated directly (1):
- OTOA (otoancorin): EXP from CTD; IAGP from ClinVar; IAGP from OMIM; 11 more

Disease: autosomal recessive nonsyndromic deafness 22
An autosomal recessive nonsyndromic deafness that is characterized by prelingual onset with severe to profound, stable hearing loss and has material basis in mutation in the OTOA gene on chromosome 16p12.
Identifier: DOID:0110480
Synonyms: autosomal recessive deafness 22; autosomal recessive nonsyndromic hearing loss 22; DFNB22; OTOA-related condition; OTOA-RELATED DISORDERS
Parent terms: is a autosomal recessive nonsyndromic deafness
